20013794-Table3
Homo sapiens, Harmonizome dataset GeneSigDB Published Gene Signatures

Study: PMID:20013794
Link: http://genesigdb.org/genesigdb/signaturedetail.jsp?signatureId=20013794-Table3
Set type: PubMedID
Association: gene-PubMedID associations by PubMedID of publication reporting gene signature
Measurement: association by data aggregation

Genes (62):
AEBP1 CAPN3 CITED2 COL6A3 CSRP2 DMD DVL1 DVL3 ECE2 EGR3 EMD ERBB2 EVC FBN1 FGF2 FHL1 FHL3 GATA4 GATA6 GJA1 HBEGF ITGA11 ITGA7 LAMA2 MAPK12
MBNL1 MEF2A MEF2B MEF2C MEF2D MKKS MKX MRAS MTM1 MTSS1 MUSK NCOA6 OAZ1 PDLIM5 PLCE1 POPDC1 PTEN SGCB SGCD SGCE SHOX2 SIX1 SMTN SPEG SRI
TAGLN TAGLN2 TAGLN3 TBX5 TCF12 TCF25 TEAD4 TGFB2 TK1 TTN UTRN VAMP5
